KANK2 (Homo sapiens): relations recorded in MSigDB transcription factor motif sets

KANK2 has its expression controlled by FOXA1; HSF1; SP1.